inositol-1,3,4,5-tetrakisphosphate 5-phosphatase activity (GO:0052659)
Homo sapiens, miEAA, GO Annotations indirect mature

microRNAs (7):
hsa-miR-1284, hsa-miR-1537-3p, hsa-miR-4796-5p, hsa-miR-26b-5p, hsa-miR-521, hsa-miR-6807-5p, hsa-miR-187-3p
